Gene set: CTBP1
Organism: Homo sapiens
Source: Harmonizome dataset MSigDB Cancer Gene Co-expression Modules
Set type: co-expressed gene
Association: gene-gene associations by co-expression of genes across collections of microarray samples
Measurement: gene expression by microarray or RNA-seq
C-terminal binding protein 1. This gene encodes a protein that binds to the C-terminus of adenovirus E1A proteins. This phosphoprotein is a transcriptional repressor and may play a role during cellular proliferation. This protein and the product of a second closely related gene, CTBP2, can dimerize. Both proteins can also interact with a polycomb group protein complex which participates in regulation of gene expression during development. Alternative splicing of transcripts from this gene results in multiple transcript variants. [provided by RefSeq, Jul 2008] (NCBI Entrez Gene Database, 1487)
Link: http://www.broadinstitute.org/gsea/msigdb/cards/MORF_CTBP1

Genes (168):
ACAA1, ACLY, ACP1, ADD1, ANAPC5, ANP32B, AP1B1, AP2M1, AP3D1, AP3S1, ARFGAP2, ARHGAP1, ARPC2, BAG6, BTF3, CALM2, CANX, CAP1, CAPZA1, CAPZB, CBX3, CCT2, CCT7, CHD4, CLTA,
CNBP, COPS5, COPS6, COX4I1, COX5B, COX6B1, COX7C, CSK, CSNK2B, CTBP1, CTDNEP1, CYC1, DAP3, DAZAP2, DDX39A, DDX49, DEK, DHX38, DIAPH1, DICER1, DNAJC8, DRG1, DYNLL1, EFCAB14, EIF1AX,
EIF3H, EIF3K, EIF4G2, EIF4H, FAM120A, FAM168B, FBXO9, FNTA, GAK, GANAB, GATD3, GDI2, GMFB, GNB1, GNB2, GPAA1, GPN1, H2AZ2, HADHA, HADHB, HDAC1, HDGF, HMGN1, HNRNPAB, HNRNPC,
HNRNPD, HNRNPK, HNRNPUL1, HSP90AA1, IDH3B, IMPDH1, IST1, JTB, KARS1, KHDRBS1, LYPLA1, LYPLA2, MAEA, MARK3, MBD4, MDH1, MGRN1, MRPL23, MRPL9, MRPS12, MTDH, NACA, NARS1, NDUFA2, NDUFS3,
NDUFS4, NDUFV1, NONO, NRDC, NUCLEOLIN, PARK7, PCBP2, PCMT1, PGK1, PIEZO1, PIN1, POLR2I, PPP1CA, PPP1R7, PPP2R1A, PSMA4, PSMB1, PSMB7, PTBP1, PUF60, RAD23A, RAN, RHEB, RHOA, RNPS1,
RPN1, SEPTIN2, SET, SETD3, SF3B2, SLC25A3, SNRNP200, SNRNP70, SNRPE, SNX3, SRP14, SRP9, SRSF9, SSR2, STARD7, SUMO1, SUMO2, SUMO3, SYPL1, TADA3, TARDBP, TIAL1, TMED2, TRAPPC3, TUG1,
U2AF1, UBA1, UBA2, UBE2I, UBE2L3, UQCRB, UQCRFS1, VDAC2, VPS52, WDR1, XPO1, XPO7, XRCC5, XRCC6, YWHAB, YWHAQ, YWHAZ, ZNF384
